Organism: Homo sapiens
Source: miEAA, miRPathDB GO Biological process mature

microRNAs (2):
hsa-miR-199a-5p, hsa-miR-205-5p

microRNA set: negative regulation of cytosolic calcium ion concentration
